Organism: Homo sapiens
Source: Enrichr library lncHUB lncRNA Co-Expression
Set type: genes whose expression correlates most with the named gene across public RNA-seq samples
Resource: https://amp.pharm.mssm.edu/lnchub/

Genes (100):
- PCDHGC4 (protocadherin gamma subfamily C, 4)
- SEPTIN3 (septin 3)
- CMTM5 (CKLF like MARVEL transmembrane domain containing 5)
- BCAN (brevican)
- PCDHGA2 (protocadherin gamma subfamily A, 2)
- CNRIP1 (cannabinoid receptor interacting protein 1)
- OLIG1 (oligodendrocyte transcription factor 1)
- PCDHGA11 (protocadherin gamma subfamily A, 11)
- DNAJC18 (DnaJ heat shock protein family (Hsp40) member C18)
- RFTN2 (raftlin family member 2)
- GRIA4 (glutamate ionotropic receptor AMPA type subunit 4)
- ELAVL3 (ELAV like RNA binding protein 3)
- MLLT11 (MLLT11 transcription factor 7 cofactor)
- PCDHGC5 (protocadherin gamma subfamily C, 5)
- PCDHGC3 (protocadherin gamma subfamily C, 3)
- REEP2 (receptor accessory protein 2)
- LRRC4B (leucine rich repeat containing 4B)
- ASTN1 (astrotactin 1)
- FXYD6 (FXYD domain containing ion transport regulator 6)
- FSD1 (fibronectin type III and SPRY domain containing 1)
- GDAP1L1 (ganglioside induced differentiation associated protein 1 like 1)
- ADAM22 (ADAM metallopeptidase domain 22)
- SYT11 (synaptotagmin 11)
- ZCCHC24 (zinc finger CCHC-type containing 24)
- FEZ1 (fasciculation and elongation protein zeta 1)
- BMERB1 (bMERB domain containing 1)
- DPYSL3 (dihydropyrimidinase like 3)
- PCDHGB4 (protocadherin gamma subfamily B, 4)
- GRIK4 (glutamate ionotropic receptor kainate type subunit 4)
- GNAZ (G protein subunit alpha z)
- SERP2 (stress associated endoplasmic reticulum protein family member 2)
- PIANP (PILR alpha associated neural protein)
- PCDHGB6 (protocadherin gamma subfamily B, 6)
- RNF112 (ring finger protein 112)
- C3orf70 (chromosome 3 open reading frame 70)
- CACNG7 (calcium voltage-gated channel auxiliary subunit gamma 7)
- PCDHGA1 (protocadherin gamma subfamily A, 1)
- LSAMP (limbic system associated membrane protein)
- KIAA0408 (KIAA0408)
- FYN (FYN proto-oncogene, Src family tyrosine kinase)
- PCDHGA5 (protocadherin gamma subfamily A, 5)
- APC2 (APC regulator of Wnt signaling pathway 2)
- GNAO1 (G protein subunit alpha o1)
- PCDHGA9 (protocadherin gamma subfamily A, 9)
- GPM6A (glycoprotein M6A)
- FAM181B (family with sequence similarity 181 member B)
- GRIA3 (glutamate ionotropic receptor AMPA type subunit 3)
- ARK2C (arkadia (RNF111) C-terminal like ring finger ubiquitin ligase 2C)
- APBA2 (amyloid beta precursor protein binding family A member 2)
- GDI1 (GDP dissociation inhibitor 1)
- APBB1 (amyloid beta precursor protein binding family B member 1)
- CLIP3 (CAP-Gly domain containing linker protein 3)
- DENND5A (DENN domain containing 5A)
- PCDHGA7 (protocadherin gamma subfamily A, 7)
- RUFY3 (RUN and FYVE domain containing 3)
- PCDHGB2 (protocadherin gamma subfamily B, 2)
- DPP6 (dipeptidyl peptidase like 6)
- ATAT1 (alpha tubulin acetyltransferase 1)
- PCDHGA10 (protocadherin gamma subfamily A, 10)
- PCDHGB1 (protocadherin gamma subfamily B, 1)
- TRIM9 (tripartite motif containing 9)
- OLIG2 (oligodendrocyte transcription factor 2)
- NRXN2 (neurexin 2)
- PCDHGA3 (protocadherin gamma subfamily A, 3)
- NIM1K (NIM1 serine/threonine protein kinase)
- MAP2 (microtubule associated protein 2)
- CRMP1 (collapsin response mediator protein 1)
- DPF1 (double PHD fingers 1)
- PNMA1 (PNMA family member 1)
- NLGN2 (neuroligin 2)
- KHDRBS3 (KH RNA binding domain containing, signal transduction associated 3)
- PCDHGB3 (protocadherin gamma subfamily B, 3)
- GPR162 (G protein-coupled receptor 162)
- ZEB1 (zinc finger E-box binding homeobox 1)
- FAM219A (family with sequence similarity 219 member A)
- USP11 (ubiquitin specific peptidase 11)
- LHFPL4 (LHFPL tetraspan subfamily member 4)
- NLGN3 (neuroligin 3)
- PCDHGB5 (protocadherin gamma subfamily B, 5)
- POMGNT2 (protein O-linked mannose N-acetylglucosaminyltransferase 2 (beta 1,4-))
- PCDHGA4 (protocadherin gamma subfamily A, 4)
- NOVA2 (NOVA alternative splicing regulator 2)
- PCDHGA6 (protocadherin gamma subfamily A, 6)
- ADGRL3 (adhesion G protein-coupled receptor L3)
- GPR173 (G protein-coupled receptor 173)
- MTCL3 (MTCL family member 3)
- RAB33A (RAB33A, member RAS oncogene family)
- DPYSL4 (dihydropyrimidinase like 4)
- NOVA1 (NOVA alternative splicing regulator 1)
- FAM131B (family with sequence similarity 131 member B)
- PCDHGA12 (protocadherin gamma subfamily A, 12)
- INKA2 (inka box actin regulator 2)
- PCDHGA8 (protocadherin gamma subfamily A, 8)
- LRRTM2 (leucine rich repeat transmembrane neuronal 2)
- RAB9B (RAB9B, member RAS oncogene family)
- GRIK2 (glutamate ionotropic receptor kainate type subunit 2)
- SV2A (synaptic vesicle glycoprotein 2A)
- PCDHGB7 (protocadherin gamma subfamily B, 7)
- TLCD3B (TLC domain containing 3B)
- NCAM1 (neural cell adhesion molecule 1)

Gene set: INKA2-AS1
